Organism: Mus musculus
Source: RegNetwork

Targets (2):
Barx1 Zfp524

Regulator: Zfp641 (zinc finger protein 641)
